PMC4884928 F5
Homo sapiens, Enrichr library PFOCR Pathways 2023

Study: PMC4884928
Set type: genes read from a pathway figure of a published paper
Resource: https://pfocr.wikipathways.org/

Genes (19):
- JAK1 (Janus kinase 1)
- VEGFA (vascular endothelial growth factor A)
- STAT3 (signal transducer and activator of transcription 3)
- ISG15 (ISG15 ubiquitin like modifier)
- IFITM3 (interferon induced transmembrane protein 3)
- CYCS (cytochrome c, somatic)
- IRF9 (interferon regulatory factor 9)
- IRF7 (interferon regulatory factor 7)
- EIF2AK2 (eukaryotic translation initiation factor 2 alpha kinase 2)
- CSF1 (colony stimulating factor 1)
- IL6 (interleukin 6)
- CASP9 (caspase 9)
- STAT1 (signal transducer and activator of transcription 1)
- STAT2 (signal transducer and activator of transcription 2)
- HIF1A (hypoxia inducible factor 1 subunit alpha)
- BCL2L1 (BCL2 like 1)
- EGF (epidermal growth factor)
- CSNK2B (casein kinase 2 beta)
- TYK2 (tyrosine kinase 2)
